Gene list: Decreased Circulating Adrenaline Level MP:0005661
Species: Mus musculus
Database: Enrichr library MGI Mammalian Phenotype Level 4 2024
Set type: genes associated with a phenotype
Resource: http://www.informatics.jax.org/

Genes (9):
Adcyap1, Arrdc3, Bmal1, Crh, Egln3, Mc2r, Npas2, Pomc, Rims2
